GO term: positive regulation of age-related resistance
Species: Arabidopsis thaliana
Database: Gene Ontology annotations
Description: Any process that activates or increases the extent of age-related resistance.
Identifier: GO:1904250
Synonyms: positive regulation of ARR; up regulation of age-related resistance; up regulation of ARR; up-regulation of age-related resistance; up-regulation of ARR; upregulation of age-related resistance
Parent terms: is a positive regulation of innate immune response; is a positive regulation of developmental process; is a regulation of age-related resistance
Regulates: positively regulates age-related resistance
Aspect: biological process
Evidence codes: IMP mutant phenotype

Genes annotated directly (1):
- NAC6 (NAC domain containing protein 6): involved in, IMP PMID:19694953
